neurohypophyseal hormone activity
Canis lupus familiaris, Gene Ontology annotations

The action characteristic of a neurohypophyseal hormone, any of a family of structurally and functionally related nonapeptides that are synthesized as part of a larger precursor molecule comprising a signal peptide, the nonapeptide hormone, and a neurophysin.

Identifier: GO:0005185
Synonyms: neurohypophysial hormone activity
Parent terms: is a neuropeptide hormone activity
Aspect: molecular function
Evidence codes: IEA electronic annotation

Genes annotated directly (2):
- AVP (arginine vasopressin): enables, IEA
- OXT (oxytocin/neurophysin I prepropeptide): enables, IEA
